# Salpingitis

Organism: Homo sapiens
Source: Harmonizome dataset DisGeNET Gene-Disease Associations
Set type: disease
Association: gene-disease associations curated from genetic association studies
Measurement: genetic association by data aggregation from genome-wide association and other genetic association studies

Genes (7):
- CFTR (CF transmembrane conductance regulator)
- CXCL13 (C-X-C motif chemokine ligand 13)
- CXCL8 (C-X-C motif chemokine ligand 8)
- IL6 (interleukin 6)
- SCGB1A1 (secretoglobin family 1A member 1)
- TLR3 (toll like receptor 3)
- TNFSF13B (TNF superfamily member 13b)

Link: https://www.disgenet.org/browser/0/1/0/C0036130
